Organism: Homo sapiens
Source: Harmonizome dataset GWASdb SNP-Phenotype Associations
Set type: phenotype
Association: gene-phenotype associations by manual GWAS curation
Measurement: genetic association by data aggregation from genome-wide association and other genetic association studies

Genes (44):
- HBB (hemoglobin subunit beta)
- OR51F1 (olfactory receptor family 51 subfamily F member 1)
- OR51B5 (olfactory receptor family 51 subfamily B member 5)
- ABO (ABO, alpha 1-3-N-acetylgalactosaminyltransferase and alpha 1-3-galactosyltransferase)
- ATP2B4 (ATPase plasma membrane Ca2+ transporting 4)
- CDH13 (cadherin 13)
- POMGNT2 (protein O-linked mannose N-acetylglucosaminyltransferase 2 (beta 1,4-))
- ZNF804A (zinc finger protein 804A)
- DDC (dopa decarboxylase)
- NR1I2 (nuclear receptor subfamily 1 group I member 2)
- OR51E2 (olfactory receptor family 51 subfamily E member 2)
- MAST2 (microtubule associated serine/threonine kinase 2)
- DIS3L2 (DIS3 like 3'-5' exoribonuclease 2)
- SLC24A3 (solute carrier family 24 member 3)
- PLXNA4 (plexin A4)
- MTHFD1L (methylenetetrahydrofolate dehydrogenase (NADP+ dependent) 1 like)
- CNNM1 (cyclin and CBS domain divalent metal cation transport mediator 1)
- PLEKHA6 (pleckstrin homology domain containing A6)
- PRKN (parkin RBR E3 ubiquitin protein ligase)
- FAM53B (family with sequence similarity 53 member B)
- CIAPIN1 (cytokine induced apoptosis inhibitor 1)
- MAML2 (mastermind like transcriptional coactivator 2)
- STON2 (stonin 2)
- WWOX (WW domain containing oxidoreductase)
- MEIS1 (Meis homeobox 1)
- MTMR10 (myotubularin related protein 10)
- HNMT (histamine N-methyltransferase)
- POLR2C (RNA polymerase II subunit C)
- TSHZ2 (teashirt zinc finger homeobox 2)
- STAC (SH3 and cysteine rich domain)
- HNRNPUL1 (heterogeneous nuclear ribonucleoprotein U like 1)
- OR13D1 (olfactory receptor family 13 subfamily D member 1)
- CHST11 (carbohydrate sulfotransferase 11)
- GABRG3 (gamma-aminobutyric acid type A receptor subunit gamma3)
- LRRTM4 (leucine rich repeat transmembrane neuronal 4)
- LOC648987
- RYR2 (ryanodine receptor 2)
- ZNF329 (zinc finger protein 329)
- HIVEP3 (HIVEP zinc finger 3)
- OPCML (opioid binding protein/cell adhesion molecule like)
- LOC400927
- LINC01587 (long independently transcribed non-coding RNA 1587)
- DCLK1 (doublecortin like kinase 1)
- DEPTOR (DEP domain containing MTOR interacting protein)

Gene set: abnormality of urine homeostasis
An abnormality of the composition of urine or the levels of its components. (Human Phenotype Ontology, HP_0003110)
Link: http://jjwanglab.org/gwasdb/gwasdb2/gwasdb2/go_trait/HP:0003110
